Organism: Mus musculus
Source: miEAA, miRPathDB GO Molecular function mature

microRNAs (6):
mmu-miR-677-5p, mmu-miR-1a-3p, mmu-miR-378b, mmu-miR-206-3p, mmu-miR-463-3p, mmu-miR-151-3p

microRNA set: protein-hormone receptor activity
